GLTP (Homo sapiens): relations recorded in curated interaction databases

GLTP interacts with ABAT (BioGRID) [PMID 35831314]; AMD1 (IntAct/BioGRID) [PMID 28514442, 33961781]; ANLN (BioGRID) [PMID 31586073]; ASPSCR1 (IntAct/BioGRID) [PMID 28514442, 33961781]; CCR1 (BioGRID) [PMID 33961781]; CMTM5 (IntAct/BioGRID) [PMID 21516116, 25416956, 31515488]; DSTN (BioGRID) [PMID 35831314]; ELAVL1 (BioGRID) [PMID 19322201]; ETFB (BioGRID) [PMID 35831314]; FNDC5 (BioGRID) [PMID 33961781]; FOXO1 (BioGRID) [PMID 36964488]; GATD3 (BioGRID) [PMID 35831314]; GRHPR (BioGRID) [PMID 35831314]; HCN1 (BioGRID) [PMID 33961781]; HSD17B10 (BioGRID) [PMID 35831314]; MBNL1 (BioGRID) [PMID 33961781]; PGM2 (BioGRID) [PMID 35831314]; RPN2 (BioGRID) [PMID 36168628]; SHKBP1 (IntAct/BioGRID) [PMID 28514442, 33961781]; STARD7 (IntAct/BioGRID) [PMID 28514442, 33961781]; STX17 (BioGRID) [PMID 33961781]; TIGAR (BioGRID) [PMID 35831314]; TRIM67 (BioGRID) [PMID 36215168]; WDR5 (BioGRID) [PMID 33022573].